Disease: congenital disorder of glycosylation type I
Species: Drosophila melanogaster
Database: Alliance of Genome Resources disease annotations
Description: A congenital disorder of glycosylation characterized by under-glycosylated serum glycoproteins.
Identifier: DOID:0050570
Synonyms: congenital disorder of glycosylation type 1
Parent terms: is a congenital disorder of glycosylation
Child terms with annotated genes: developmental and epileptic encephalopathy 36 (2); congenital disorder of glycosylation Ia (6); congenital disorder of glycosylation Iaa (1); congenital disorder of glycosylation Ib (1); congenital disorder of glycosylation Ic (1); congenital disorder of glycosylation Id (1); congenital disorder of glycosylation Ie (1); congenital disorder of glycosylation If (1); congenital disorder of glycosylation Ig (1); congenital disorder of glycosylation Ih (1); congenital disorder of glycosylation Ii (1); congenital disorder of glycosylation Ij (1); congenital disorder of glycosylation Ik (1); congenital disorder of glycosylation Il (1); congenital disorder of glycosylation Im (1); congenital disorder of glycosylation In (1); congenital disorder of glycosylation Ip (1); congenital disorder of glycosylation Iq (1); congenital disorder of glycosylation Ir (1); congenital disorder of glycosylation It (1); congenital disorder of glycosylation Iu (1); congenital disorder of glycosylation Iw (2); congenital disorder of glycosylation Ix (1); congenital disorder of glycosylation Iy (1); congenital disorder of glycosylation Icc (1)
Evidence codes: IEA electronic annotation

Associated genes (14):
- Alg1 (ALG1, chitobiosyldiphosphodolichol beta-mannosyltransferase): implicated via orthology, IEA based on ALG1 (Sce)
- Alg12 (Alg12 alpha-1,6-mannosyltransferase): implicated via orthology, IEA based on ALG12 (Sce)
- Alg9 (ALG9, alpha-1,2-mannosyltransferase): implicated via orthology, IEA based on ALG9 (Sce)
- CG11200 (uncharacterized protein): implicated via orthology, IEA based on DHRSX (Hsa)
- CG3149 (uncharacterized protein): implicated via orthology, IEA based on RFT1 (Sce)
- CG7840 (uncharacterized protein): implicated via orthology, IEA based on DFG10 (Sce)
- Dolk (Dolichol kinase): implicated via orthology, IEA based on SEC59 (Sce)
- Dpm1 (Dolichyl-phosphate mannosyltransferase subunit 1): implicated via orthology, IEA based on dpm1 (Dre)
- Dpm3 (Dolichyl-phosphate mannosyltransferase subunit 3): implicated via orthology, IEA based on DPM3 (Hsa)
- gny (garnysstan): implicated via orthology, IEA based on ALG6 (Sce)
- Mpi (Mannose phosphate isomerase): implicated via orthology, IEA based on Mpi (Mmu), mpi (Dre)
- Pmm2 (Phosphomannomutase type 2): implicated, CEA (Pmm2<FS1>) PMID:26940433; CEA (P{TRiP.HMS02649}unspecified) PMID:26940433; CEA (Pmm2<FS2>) PMID:26940433; 1 more | implicated via orthology, IEA based on Pmm2 (Mmu), pmm2 (Dre)
- wol (wollknaeuel): implicated via orthology, IEA based on ALG5 (Sce)
- xit (xiantuan): implicated via orthology, IEA based on ALG8 (Sce)

Further genes annotated to more specific terms (20):
- Pgm1 (Phosphoglucose mutase 1)
- Alg13 (Alg13 UDP-N-acetylglucosaminyltransferase subunit)
- CG18095 (uncharacterized protein)
- atk (artichoke)
- Alg11 (ALG11, alpha-1,2-mannosyltransferase)
- Ost48 (Oligosaccharyltransferase 48kD subunit)
- conv (convoluted)
- Tango14 (Transport and Golgi organization 14)
- Alg7 (Alg7 dolichyl-phosphate N-acetylglucosaminephosphotransferase)
- Tapdelta (Translocon-associated protein delta)
- Alg3 (ALG3, alpha-1,3- mannosyltransferase)
- Alg2 (ALG2, alpha-1,3/1,6-mannosyltransferase)
- otu (ovarian tumor)
- Stt3A (Catalytic subunit 3A of the oligosaccharyltransferase complex)
- CG42346 (uncharacterized protein)
- CG3792 (uncharacterized protein)
- cDIP (Common Dpr-interacting protein)
- Stt3B (Catalytic subunit 3B of the oligosaccharyltransferase complex)
- Ostgamma (Oligosaccharide transferase gamma subunit)
- Dpm2 (Dolichyl-phosphate mannosyltransferase subunit 2)
